FOXC1
Homo sapiens, Harmonizome dataset Pathway Commons Protein-Protein Interactions

forkhead box C1. This gene belongs to the forkhead family of transcription factors which is characterized by a distinct DNA-binding forkhead domain. The specific function of this gene has not yet been determined; however, it has been shown to play a role in the regulation of embryonic and ocular development. Mutations in this gene cause various glaucoma phenotypes including primary congenital glaucoma, autosomal dominant iridogoniodysgenesis anomaly, and Axenfeld-Rieger anomaly. [provided by RefSeq, Jul 2008] (NCBI Entrez Gene Database, 2296)

Link: http://www.ncbi.nlm.nih.gov/gene/2296
Set type: interacting protein
Association: protein-protein associations from low-throughput or high-throughput protein-protein interaction data
Measurement: association by data aggregation

Genes (48):
OSBPL6, EIF3F, NFU1, EIF3K, ALMS1, MSH2, UBC, ANAPC1, EIF3A, SUMO2, UBR4, NFAT5, OSBPL3, PITX2, POLE4, EML3, HMGB1, EIF3M, GOLGA1, ARHGEF12, ELAVL1, FKBP4, SOX2, EPPK1, TRPS1,
FLAD1, DOHH, VBP1, PUM2, EIF3D, EIF3B, SARS1, AHCY, PARP4, HERC2, FLNA, ZNRD2, EIF3C, POLE3, C1QBP, EIF3L, POLE, CDK2, GAK, PBX1, MCL1, LIMD1, EIF3E
